Set: PMC8872993-41380 2021 1274 MOESM4 ESM.xlsx-Table S6-Supplementary Table S6 Differentially-Expressed Genes After T-3 KD In hiPSC-derived Astrocytes AR
Species: Homo sapiens
Database: Enrichr library Rummagene transcription factors
Study: PMC8872993
Set type: gene sets mined from supplementary tables of open-access papers
Resource: https://rummagene.com/

Genes (1227):
ABCA1, ABCA2, ABCD1, ABCD3, ABLIM3, ACAA1, ACAP2, ACBD3, ACER2, ACSF2, ACTR1B, ACVR1, ACVR2A, ACVR2B, ADAM15, ADAM19, ADAMTS1, ADAMTS10, ADAMTS14, ADAMTS15, ADAMTSL4, ADCYAP1, ADGRB2, ADGRL2, ADGRL3,
ADK, ADORA2B, AEBP1, AFAP1L2, AGL, AGO2, AHCYL2, AIFM1, AIFM2, AIP, AK1, AKAP13, AKAP9, AKT2, ALDH4A1, ALDOA, ALG10, ALG10B, ALG6, ALS2, AMPD2, ANGPTL4, ANKFY1, ANKRD10, ANKRD11,
ANKRD12, ANKRD13B, ANKRD6, ANKRD9, ANO10, ANO5, ANTXR2, AP2M1, AP3M2, AP4B1, APBB1, APC2, APEH, APOE, APOOL, APRT, AQP1, ARAP2, ARHGEF11, ARHGEF19, ARHGEF28, ARMC6, ARPC4, ARSA, ARSI,
ARSK, ASAP1, ASB13, ASB8, ASF1B, ASIC1, ASPNAT, ATAD3A, ATAD3B, ATAD3C, ATCAY, ATG2A, ATOSA, ATP11A, ATP13A2, ATP1A2, ATP2B1, ATP5F1D, ATP6V0A1, ATP6V1A, ATP7A, ATXN7L2, AVEN, AVIL, B4GALNT4,
B4GALT6, BAHCC1, BCAM, BCAT2, BCKDK, BCLAF1, BDNF, BGN, BIRC3, BLZF1, BNC1, BNIP2, BRAT1, BUB1, C1D, C1R, C1RL, C9, CA13, CABP7, CABYR, CACNA2D1, CACNB3, CACNG4, CACNG7,
CADM1, CALM3, CAPN15, CARNMT1, CASKIN2, CASP4, CASP5, CBX2, CCDC106, CCDC124, CCDC149, CCDC28B, CCDC91, CCND3, CCNDBP1, CCS, CD24, CD248, CD274, CD320, CD38, CD55, CD82, CDH10, CDH24,
CDH4, CDH6, CDH8, CDK14, CDT1, CELSR2, CEMIP, CENPX, CEP128, CEP162, CEP164, CERKL, CFAP251, CFH, CFI, CGRRF1, CHCHD3, CHD1L, CHERP, CHFR, CHN1, CHRM3, CHST1, CHSY3, CIC,
CIITA, CKB, CLDN1, CLGN, CLIP3, CLIP4, CLMN, CLSTN2, CMAS, CNIH2, CNOT6L, CNTN1, CNTNAP1, COA8, COBLL1, COL26A1, COL2A1, COL4A5, COMMD10, COPE, COPZ1, CORO1B, CP, CPEB4, CPNE8,
CPSF1, CPT1C, CPXM1, CRABP2, CRACD, CREB3L2, CRIM1, CRIP2, CRY2, CTAGE1, CTAGE15, CTAGE4, CTAGE6, CTAGE8, CTAGE9, CTDSPL, CTSF, CX3CL1, CXCL1, CXCL2, CXCL3, CYFIP2, CYGB, CYLD, CYP1B1,
CYP4V2, CYYR1, DACT3, DAGLA, DAP, DBN1, DBNDD1, DCAF15, DCAF4, DCAF4L1, DCAF4L2, DCBLD1, DCUN1D2, DCXR, DDAH2, DDIT3, DDIT4, DDIT4L, DDX54, DENND1B, DGCR6, DGCR6L, DGKE, DGKH, DGKQ,
DGUOK, DHCR24, DHRSX, DHX8, DIAPH3, DIP2C, DIS3L2, DISP2, DKK1, DLGAP5, DMXL2, DNAH14, DNAJB11, DNAJC21, DNAJC24, DNHD1, DOCK1, DOCK10, DOCK3, DOCK4, DOK4, DPF2, DPP7, DPY19L2, DPY19L2P1,
DPY19L2P2, DPYD, DPYSL4, DPYSL5, DRAM1, DSC2, DSC3, DUSP10, DUSP18, DYNC1I2, DYNC2H1, DYNC2I2, DYRK1A, DYRK1B, DZIP1L, ECH1, ECT2, EEF1A2, EEF2K, EFNA1, EFR3B, EHBP1L1, EHMT2, EIF2AK3, EIF2B3,
EIF2D, EIF2S3, EIF2S3B, ELMOD1, ELOB, EML4, ENOX2, ENPP4, ENTPD2, ENTREP3, EPAS1, EPB41L3, EPHB2, EPHB3, EPM2A, EPS8, ERCC8, ERF, ERO1B, ETFB, EVC, EVI2A, EVI2B, EXOC4, EXOC6,
EXOC6B, EXOSC9, EXT2, EXTL2, F11R, FAAP100, FAM114A2, FAM117B, FAM131B, FAM169A, FAM174C, FAM219B, FAM89B, FAS, FASN, FASTKD4, FAT1, FAT3, FBLN2, FBXL17, FBXL18, FBXL2, FBXL6, FBXL7, FBXW5,
FGD1, FGFR2, FGFRL1, FHDC1, FHIP2A, FHL3, FKBP1B, FKBP8, FLI1, FLOT1, FLOT2, FLRT2, FLT1, FLVCR1, FLYWCH2, FMC1, FMC1-LUC7L2, FMNL2, FNIP2, FOXP4, FSCN1, FSD1, FUCA2, FURIN, FXYD6,
FXYD6P3, FZD8, G6PC3, G6PD, GAA, GAB1, GABARAPL1, GABARAPL3, GABBR2, GADD45A, GAMT, GANC, GAP43, GART, GAS7, GATAD1, GATAD2B, GBE1, GBX2, GCLC, GCLM, GDF10, GDF15, GDF9, GFAP,
GFPT1, GGT7, GLB1, GLIPR2, GLIS3, GLRB, GMPPA, GNB2, GNG12, GOLT1B, GPAA1, GPC6, GPNMB, GPR155, GPR162, GPR176, GPR63, GPR75, GPRC5C, GPS1, GREM1, GSTM2, GSTM4, GTF2IRD2, GTF2IRD2B,
GTPBP3, H1-10, H2AX, HACD1, HCFC1R1, HCN2, HDAC2, HDAC9, HDHD2, HDX, HECTD3, HECW2, HELLS, HERC1, HERC4, HERPUD1, HEXD, HIBCH, HIVEP2, HLA-DMA, HLA-DMB, HLA-DQB1, HLA-DQB2, HLTF, HMBOX1,
HMCN1, HMG20B, HMOX1, HNRNPAB, HPS6, HS6ST1, HS6ST2, HSPA12A, HSPA13, HSPA5, HSPB1, HSPBP1, HSPG2, HTATIP2, HTR7, ICAM1, IER5L, IFI30, IFI44L, IFIT1, IFIT1B, IFIT2, IFITM1, IFITM2, IFITM3,
IFNAR1, IFRD1, IFT122, IFT80, IFT81, IGFBP5, IGFBP6, IGFBPL1, IL1B, IL20RB, IMPDH1, INF2, INPP4B, INPP5B, INTS2, IP6K2, IPO8, IRF2BP1, ISYNA1, ITGA4, ITGA7, ITGB4, ITGB8, ITK, ITPRIPL1,
JADE2, JAG1, JMJD1C, JPH4, JPT1, JSRP1, JUP, KAT2A, KATNB1, KCNMB3, KCTD17, KCTD7, KCTD9, KDM1B, KIAA1549, KIAA1755, KICS2, KIF13B, KIF21A, KIF2A, KIF5A, KIFC1, KIRREL1, KITLG, KLHL13,
KLHL7, KRT18, KRT8, KYAT1, LACC1, LACTB2, LAGE3, LAMA5, LAMC2, LCLAT1, LCP1, LDAF1, LEO1, LFNG, LGALS3, LIMCH1, LIMD2, LINS1, LLGL1, LMBR1, LMF2, LMO7, LOXL1, LPP, LRFN4,
LRIF1, LRIG2, LRP12, LRP3, LRP8, LRPPRC, LRRC1, LRRC10B, LRRCC1, LRRFIP2, LRRN1, LRRTM2, LRWD1, LSM7, LTBP4, LUC7L2, LY6E, LYPLA2, LYSET, MACF1, MAD2L2, MAEA, MAFF, MAFG, MAML1,
MAMLD1, MAN1C1, MAP1S, MAP3K2, MAP3K5, MAP3K6, MAP4K2, MAP4K3, MAP9, MAPK12, MAPK6, MAPK8IP1, MAPK8IP3, MARCHF6, MARCKS, MARCKSL1, MATN3, MAU2, MBD3, MBNL2, MCCC2, MCRIP1, MDFI, MDK, MDM2,
MED13L, MED27, MEF2A, MEIS3, MEIS3P1, MEIS3P2, METRN, METTL22, MFAP2, MFN1, MGAT3, MIA2, MICAL1, MICALL2, MIDN, MIF, MIIP, MIOS, MITD1, MKNK2, MLH3, MLPH, MLST8, MMP11, MMP16,
MMP17, MOK, MOSMO, MPDZ, MPG, MPP2, MRPL38, MRPS5, MSI1, MSI2, MSRB2, MT1X, MT2A, MTDH, MTM1, MTX3, MVB12A, MVD, MX1, MX2, MXD4, MXRA8, MYBL2, MYRF, MYSM1,
MZT2A, MZT2B, NAA35, NAA38, NACAD, NAIP, NAT14, NAV3, NBEA, NCEH1, NCK2, NCOA2, NCOA7, NDRG4, NDUFA10, NDUFA7, NDUFB7, NDUFS4, NEDD4L, NEDD9, NEFL, NEK10, NEK3, NEMP1, NEU1,
NGFR, NHLRC3, NHSL3, NIBAN1, NIPBL, NLGN1, NLGN3, NLRP1, NME4, NMT2, NNAT, NOTCH3, NOVA2, NOX4, NPDC1, NR2C1, NR2F6, NRG1, NRP1, NSG1, NSUN3, NT5DC2, NTM, NTN4, NTNG1,
NTPCR, NTRK2, NTRK3, NUDT21, NUDT22, NUP205, NUPR1, NUS1, NXN, NXPE3, NYNRIN, OBSL1, OCLN, OPA1, OPA3, ORAI2, ORC5, OSBPL10, OSBPL1A, OSBPL5, OTUD6B, OXNAD1, OXTR, P2RY6, P3H2,
P4HTM, PABPC1, PABPC3, PACSIN3, PAFAH1B3, PALD1, PALM, PALM3, PALS2, PAPPA, PARD3B, PARM1, PARP10, PARP12, PARP8, PASK, PAXX, PC, PCDH19, PCF11, PCLO, PCOLCE, PCOLCE2, PCSK5, PDCD1LG2,
PDE7A, PDE7B, PDGFB, PDGFD, PDK2, PDLIM4, PDLIM5, PDLIM7, PDXP, PER1, PEX1, PFKFB2, PFKFB4, PFKL, PGAP2, PGAP6, PGGHG, PGM2, PGM2L1, PHF8, PHYH, PHYHIP, PIANP, PID1, PIGA,
PIGQ, PIH1D1, PIK3IP1, PIK3R2, PIK3R3, PIMREG, PITPNM1, PITRM1, PKIG, PKM, PLCB3, PLCB4, PLCD1, PLCD3, PLCXD1, PLD2, PLEKHA6, PLEKHG4, PLEKHJ1, PLIN3, PLPP4, PLSCR3, PLXNB3, PMM2, PMS1,
PNPLA6, PNPLA8, POC1B, POGLUT3, POLD1, POLH, POLR1B, POLR2A, POLR2E, POLR3G, POLRMT, POPDC1, POPDC3, POU6F1, PPAT, PPID, PPIL2, PPM1L, PPP1R15A, PPP1R9A, PPP4R3A, PRDX2, PRIMPOL, PRKAB2, PRKCE,
PRKX, PRKY, PRPF31, PRR16, PSMB10, PSRC1, PTGS2, PTP4A2, PTPN11, PTPN12, PTPRJ, PTPRK, PTPRM, PTPRN, PUM2, PUS10, PXYLP1, R3HCC1L, R3HDM4, RAB27B, RAB2A, RAB34, RAB3D, RABGEF1, RAC3,
RALGAPB, RANBP1, RANBP17, RAP1GDS1, RAPGEF6, RASA2, RASGRF2, RASSF3, RAVER1, RBM20, RBM34, RBM42, RBMS3, RBP1, RBPJ, RCBTB2, RCN2, REC8, RECQL4, RELB, RFC1, RFT1, RFX5, RGS17, RHOB,
RHOBTB3, RHOT2, RICTOR, RIPOR2, RND3, RNF13, RNF130, RNF157, RNF180, RNF207, RNF213, RNF31, RNPEPL1, ROGDI, ROMO1, RORA, RPAIN, RPGRIP1L, RPP25, RPS9, RRAGB, RRAS2, RTL8A, RTL8B, RTL8C,
RTN4IP1, SALL2, SAMD1, SAMD14, SAPCD2, SAXO6, SBK1, SCARF2, SCG2, SCRN3, SDC3, SDK1, SEC23IP, SEL1L, SELENBP1, SELENOP, SEMA4B, SEMA6B, SEMA6C, SEPTIN10, SEPTIN7, SEPTIN9, SERPINB6, SERPINB9, SESN3,
SETBP1, SF3A2, SGPL1, SH3BGRL, SH3BP1, SH3GL1, SH3RF2, SH3TC2, SHC3, SHFL, SHROOM2, SHROOM4, SIK1, SIPA1L2, SIRT3, SIRT6, SIVA1, SKIDA1, SLC16A3, SLC16A6, SLC16A7, SLC19A2, SLC22A15, SLC22A17, SLC24A5,
SLC25A1, SLC25A22, SLC25A33, SLC25A39, SLC25A43, SLC29A4, SLC2A5, SLC30A5, SLC30A7, SLC35A3, SLC35D1, SLC35E4, SLC36A1, SLC38A1, SLC41A2, SLC4A8, SLC75A1, SLC7A11, SLC7A6, SLC7A6OS, SLIT2, SLMAP, SMAD2, SMAD3, SMCHD1,
SNAI1, SNRPA, SNW1, SNX16, SNX18, SNX19, SOCS3, SORBS3, SORD, SOX12, SP140, SP140L, SPATA18, SPATA20, SPG7, SPOCK1, SPON1, SPPL2B, SPR, SPRN, SQOR, SRBD1, SRC, SRD5A3, SREBF2,
SRGAP1, SRGAP2, SRP54, SRPK2, SRRT, SSNA1, SSX2IP, ST7, ST8SIA5, STAG1, STAMBPL1, STARD9, STEAP3, STK3, STK36, STK39, STK4, STMN2, STON1, STON1-GTF2A1L, STRA6, STRIP2, STT3A, STT3B, STX12,
STX1B, STX3, STXBP5, SUFU, SV2A, SYNE1, SYNE2, SYNGR1, SYNPO, SYT14, SYTL4, SYTL5, TAB2, TAOK3, TARBP1, TBC1D19, TBC1D2, TBCEL, TBX3, TCEA2, TCF7L2, TCTN2, TDRD7, TEAD3, TEF,
TELO2, TET2, TFPI, TGIF2, THNSL2, THSD4, THY1, TICAM2, TIMM13, TM9SF2, TMC6, TMED7, TMED7-TICAM2, TMEM121B, TMEM123, TMEM129, TMEM134, TMEM154, TMEM169, TMEM170B, TMEM178A, TMEM178B, TMEM200A, TMEM209, TMEM250,
TMEM255A, TMEM47, TMEM59L, TMEM87A, TMEM87B, TMLHE, TMSB15A, TMTC2, TMX3, TNFAIP3, TNFRSF10A, TNFRSF10B, TNFRSF10C, TNFRSF10D, TNIP2, TNKS, TNS2, TOGARAM1, TOPBP1, TPCN2, TRABD, TRAF1, TRAF7, TRAM1, TRAPPC11,
TRDMT1, TRIB3, TRIM28, TRIM39, TRIM56, TRIM62, TRIM65, TRIM66, TRIO, TRMT1L, TRMT2B, TRO, TRPC3, TSC2, TSHZ1, TSPAN4, TSPAN9, TSPO, TST, TTC17, TTC7B, TTLL7, TUBA1A, TUBB2A, TUBB2B,
TUBB3, TUBB4B, TVP23B, TVP23C, TVP23C-CDRT4, TWF2, TXLNA, TXNRD1, U2AF1, U2SURP, UBA5, UBA7, UBE2Q2, UBL3, UGGT1, UIMC1, ULBP1, ULBP2, ULBP3, ULK1, UNC13B, UNC93B1, USP31, USP32, USP51,
USP53, USP6, USP9X, UTP18, UVRAG, VAPB, VARS1, VEGFC, VLDLR, VPS13C, VPS16, VPS37A, VPS45, VWA1, WARS2, WDHD1, WDR11, WDR18, WDR19, WDR54, WDR90, WHAMM, WIPF1, WNK4, XAB2,
XRRA1, XYLB, YBX3, YIPF6, YPEL2, YWHAE, ZBTB38, ZBTB42, ZBTB48, ZBTB7B, ZCCHC7, ZDHHC14, ZDHHC8, ZFP28, ZFP41, ZKSCAN7, ZMAT3, ZMPSTE24, ZMYM3, ZMYM4, ZNF117, ZNF23, ZNF236, ZNF25, ZNF267,
ZNF274, ZNF282, ZNF292, ZNF358, ZNF423, ZNF436, ZNF449, ZNF488, ZNF490, ZNF521, ZNF582, ZNF595, ZNF598, ZNF638, ZNF692, ZNF708, ZNF716, ZNF718, ZNF726, ZNF728, ZNF732, ZNF836, ZNF841, ZNF852, ZNF880,
ZNF90, ZRANB1
